# Impaired pursuit initiation and maintenance

Organism: Homo sapiens
Source: Human Phenotype Ontology gene annotations

Genes with this phenotype in their diseases (2):
- TBP (TATA-box binding protein): spinocerebellar ataxia type 17 (OMIM:607136)
- DARS2 (aspartyl-tRNA synthetase 2, mitochondrial): Leukoencephalopathy with brain stem and spinal cord involvement-high lactate syndrome (ORPHA:137898, very rare)

Identifier: HP:0007668
Parent terms: is a Abnormality of ocular smooth pursuit
